AOAH (Homo sapiens): relations recorded in curated interaction databases

AOAH interacts with DLG2 (IntAct/BioGRID) [PMID 32296183]; IGHG1 (IntAct) [PMID 15174051].